Organism: Homo sapiens
Source: Enrichr library ARCHS4 Kinases Coexp
Set type: genes whose expression correlates most with the named gene across public RNA-seq samples
Resource: http://amp.pharm.mssm.edu/archs4

Genes (299):
ABAT, ABCA2, ABR, AC138517.6, ADAM22, ADCY1, ADCY5, ADCYAP1R1, ADD1, ADGRB2, ADGRL1, ADORA1, AGAP1, AGAP2, AHCYL1, AJAP1, AK5, AKAP11, APBA1, APLP1, APP, ARHGAP21, ARHGAP32, ARHGAP35, ARHGEF12,
ARHGEF17, ARHGEF25, ARHGEF4, ARNT2, ARPP19, ASPNAT, ATN1, ATP1A2, ATP1A3, ATP1B1, ATP1B2, ATP2A2, ATP2B2, ATP2B3, ATP9A, B3GAT1, BACE1, BCL2L2, BRSK1, BRSK2, BSN, CADM2, CADM3, CADM4, CADPS2,
CALM1, CALM3, CAMK2A, CAMK2B, CAMK2N1, CAMKK2, CARNS1, CASKIN1, CDC42BPB, CDK18, CELSR2, CERCAM, CERS1, CHN1, CLCN4, CLIP2, CLIP3, CLSTN1, CLSTN3, CLVS2, CNDP1, CNP, CNTNAP1, CNTNAP4, CORO2B,
CPLX1, CPLX2, CRTC1, CRYAB, CTIF, CTNND2, DAAM2, DAB2IP, DBNDD2, DCTN1, DIRAS2, DKK3, DLG2, DLG4, DLGAP1, DNAJB2, DNAJC6, DNM1, DNM3, DOCK3, DTNA, DYNC1H1, DYNC1LI2, DYNLL2, EPB41L1,
ERMN, FAIM2, FAM131B, FAM168A, FAM168B, FAM219A, FGF1, FMNL2, GABBR1, GAS7, GDI1, GFAP, GNAO1, GNB1, GPR37, GPR37L1, GPRC5B, GRIN1, GRIN2A, GRIN2C, GRM5, GSK3B, HAPLN2, HCN2, HECTD4,
HPCAL4, IDS, IQSEC3, JPH4, KBTBD11, KCNA1, KCNA2, KCNJ10, KCNJ9, KCNMA1, KCNQ2, KCNT1, KIAA0513, KIF1A, KIF1B, KIF5A, KLC2, KNDC1, LGI3, LMTK1, LMTK3, LONRF2, LPAR1, LRP4, LYNX1,
MAG, MAP1A, MAP4, MAP4K4, MAPK4, MAPK8IP1, MAPK8IP2, MAPK8IP3, MAPRE3, MAPT, MBP, MCF2L, MEGF8, MOBP, MOG, MPRIP, MTCL2, MTR, MTSS2, MYRF, NACC2, NAPB, NCAM1, NCDN, NCS1,
NDRG2, NDRG4, NFASC, NFAT5, NFIC, NFIX, NLGN2, NLK, NRXN2, NXPH3, OLIG1, OPALIN, OPCML, OTUD7A, PACS2, PACSIN1, PAFAH1B1, PAIP2B, PAQR6, PCDHGC3, PDZD4, PEX5L, PHLDB1, PHYHIP, PI4KA,
PIP4K2B, PIP5K1C, PKD1, PKP4, PLEKHB1, PLEKHH1, PLP1, PLXNB3, PNMA2, PPFIA4, PPP2R2C, PPP3R1, PRR18, PRRC2B, PRUNE2, PSD, PSD2, PSD3, PTGDS, PTPRD, PURA, QDPR, QKI, RAB5B, RAB6B,
RAP1GAP, RAPGEF5, RASGRF1, RBFOX1, RERE, RIMS3, RP5-1187M17.10, SCAMP5, SCARB2, SCD5, SECISBP2L, SEPTIN3, SEPTIN4, SEPTIN8, SHC3, SIK3, SKI, SLC12A5, SLC17A7, SLC1A2, SLC22A17, SLC25A23, SLC6A17, SLC6A7, SLC8A2,
SNAP25, SNAP91, SNCB, SNPH, SORBS1, SORT1, SPARCL1, SPOCK1, SPTAN1, SPTBN1, SPTBN2, SPTBN4, SRCIN1, STX1B, STXBP1, SV2B, SYN1, SYN2, SYT11, SYT7, TEF, THRA, TJP1, TMEM144, TMEM151A,
TMEM235, TMEM278, TMOD2, TNPO2, TNR, TOM1L2, TP53INP2, TPPP, TRIM2, TTBK1, TTYH2, TUBB4A, UNC13A, VAMP2, VXN, WASF3, WDFY3, WNK1, YWHAG, ZBTB4, ZBTB47, ZCCHC24, ZHX3, ZNF365

Set: HIPK2 human kinase ARCHS4 coexpression
